GO term: protein-phosphatidylethanolamide deconjugating activity
Species: Xenopus laevis
Database: Gene Ontology annotations
Description: Catalysis of the reaction: [protein]-C-terminal L-amino acid-glycyl-phosphatidylethanolamide + H2O = [protein]-C-terminal L-amino acid-glycine + a 1,2-diacyl-sn-glycero-3-phosphoethanolamine. An example of this reaction is the removal of ATG8 from membranes to which it is covalently linked to a phosphatidylethanolamid via its terminal glycine residue.
Identifier: GO:0019786
Synonyms: Atg8-specific protease activity
Parent terms: is a hydrolase activity; is a catalytic activity, acting on a protein
Aspect: molecular function
Evidence codes: IEA electronic annotation; ISS sequence or structural similarity

Genes annotated directly (1):
- atg4a.L (autophagy related 4A cysteine peptidase L homeolog): enables, IEA; ISS

Genes annotated directly: enables, IEA (7):
atg4b.L, atg4b.S, atg4d.S, atg4c.S, atg4c.L, atg4d.L, atg4a.S
